Organism: Mus musculus
Source: Mouse Genome Informatics, Mammalian Phenotype annotations of single-gene genotypes

Genes whose perturbation gives this phenotype (2):
- Sst (somatostatin): Sst<tm1Low>/Sst<tm1Low> PMID:11413165
- Tlr2 (toll-like receptor 2): Tlr2<tm1Kir>/Tlr2<tm1Kir> PMID:15546996

Further genes annotated to more specific terms (167):
4931414P19Rik a Acvr2a Adcyap1 Adra1b Adrm1 Afp Agpat1 Agtr2 Amh Ar Avpr1b Bcl2l2 Bmyc Brs3 Cdk4 Cdkn2d Cga Chd7 Chst8 Clock Cnr1 Cort Cpe Cpeb3
Crebrf Crtc1 Csnk1g2 Cyp11a1 Cyp11b1 Cyp19a1 Ddx20 Dhh Dio2 Dio3 Drd2 Duox2 Esr1 Esr2 Faap100 Fancf Fancl Fgf21 Foxa1 Foxe1 Foxn1 Foxo3 Fshb Fshr Gabbr1
Gdf9 Ggt1 Ghr Ghrhr Gnrh1 Gnrhr Gpr3 Grid2 Hmx2 Hmx3 Hnf1a Hoxa5 Hsd17b3 Htr2c Igf1 Igsf1 Inha Inhba Inhbb Irs2 Jund Kiss1 Kiss1r Kit Lama2
Lats1 Lep Lhcgr Lhx3 Lhx9 Lif Lin28a Lmna Mark2 Mboat4 Mc2r Mex3c Mir205 Mir205hg Mir505 Mirc33 Mkrn3 Mrc1 Ncoa1 Nhlh2 Nkx2-1 Nos1 Nos2 Npc1 Npepps
Npffr1 Nr1h3 Nr3c1 Ntrk2 Olfm1 Otx2 Pax6 Pax8 Pcsk1 Pcyt1b Pde8b Pgr Phf6 Pik3cb Plk4 Pomc Pou1f1 Prl Prl3c1 Prlr Prop1 Psen1 Ptdss2 Ptger1 Ptger3
Ptgs2 repro19 Rims2 Serp1 Sirt1 Six5 Six6 Slc26a7 Slc30a10 Slc5a5 Socs2 Sod1 Sstr2 Stat5b Tac2 Tacr2 Tacr3 Taf4b Tbx19 Tg Tgfbr3l Thra Thrb Tmco1 Tnfaip3
Tpo Trh Trhr Trim37 Trpc5 Tsc22d3 Tshr Ube2q1 Ucn2 Usp26 Utp14b Vdr Vgf Vip Xpa Zglp1 Zmpste24

Phenotype: abnormal circulating pituitary hormone level
aberration in the blood concentration of any of the hormones secreted by the pituitary
Identifier: MP:0005116
Synonyms: abnormal circulating level of pituitary hormone
Parent terms: is a abnormal pituitary hormone level; is a abnormal circulating hormone level
Child terms with annotated genes: increased circulating pituitary hormone level (105); decreased circulating pituitary hormone level (86)
